Organism: Mus musculus
Source: Gene Ontology annotations
Aspect: molecular function
Evidence codes: IEA electronic annotation; ISO sequence orthology; ISS sequence or structural similarity

Genes annotated directly (1):
- Rps6ka5 (ribosomal protein S6 kinase A5): enables, ISS; IEA; ISO

GO term: histone H2AS1 kinase activity
Catalysis of the reaction: histone H2A-serine (position 1) + ATP = histone H2A-phosphoserine (position 1) + ADP. This reaction is the addition of a phosphate group to the serine residue at position 1 of histone H2A.
Identifier: GO:0044024
Synonyms: histone kinase activity (H2A-S1 specific); histone serine kinase activity (H2A-S1 specific); histone-serine kinase activity (H2A-S1 specific)
Parent terms: is a protein serine/threonine kinase activity; is a histone H2A kinase activity
